# RP11-86H7.1

Organism: Homo sapiens
Source: LncTarD

Positively regulated targets (1):
- NFKB1 (nuclear factor kappa B subunit 1): Chronic obstructive pulmonary disease, ceRNA(miR-9-5p), inflammatory response(+);NF-kB signaling pathway(+); PMID 32665564
